Organism: Homo sapiens
Source: Rat Genome Database disease ontology annotations
Evidence codes: IAGP association of genotype and phenotype

Genes annotated directly (1):
- DNAAF19 (dynein axonemal assembly factor 19): IAGP from ClinVar; IAGP from OMIM; IAGP from ClinVar PMID:24033266; 2 more

Disease: primary ciliary dyskinesia 17
A primary ciliary dyskinesia that is characterized by autosomal recessive inheritance with inner and outer dynein arm defect, early infantile onset of respiratory distress, and variable occurence of laterality defects and has material basis in homozygous mutation in the CCDC103 gene on chromosome 17q21.
Identifier: DOID:0110621
Synonyms: CILD17; primary ciliary dyskinesia 17, with or without situs inversus
Parent terms: is a primary ciliary dyskinesia
